# transcription initiation from RNA polymerase II promoter (GO:0006367)

Organism: Saccharomyces cerevisiae
Source: YeastEnrichr library GO Biological Process 2018
Set type: genes annotated to a Gene Ontology biological process

Genes (45):
BUR6, DST1, GAL11, HMO1, HOT1, MED11, MED2, MED6, NCB2, NHP6A, NUT2, PGD1, REB1, ROX3, RPB4, RPB7, RPB9, SIN4, SPT15, SRB2, SRB4, SRB5, SSL2, SSU72, SUA7,
TAF1, TAF10, TAF11, TAF12, TAF13, TAF14, TAF2, TAF3, TAF4, TAF5, TAF6, TAF7, TAF8, TAF9, TFA1, TFA2, TFG1, TFG2, TOA1, TOA2
